GO term: cyclic-GMP-AMP hydrolase activity
Species: Bos taurus
Database: Gene Ontology annotations
Description: Catalysis of the reaction: cyclic GMP-AMP + 2 H2O = AMP + GMP.
Identifier: GO:0106177
Parent terms: is a hydrolase activity, acting on acid anhydrides, in phosphorus-containing anhydrides
Aspect: molecular function
Evidence codes: IBA biological aspect of ancestor; IEA electronic annotation; ISS sequence or structural similarity

Genes annotated directly (2):
- ENPP1 (ectonucleotide pyrophosphatase/phosphodiesterase 1): enables, IBA
- ENPP3 (ectonucleotide pyrophosphatase/phosphodiesterase 3): enables, ISS; IEA
